Organism: Rattus norvegicus
Source: Rat Genome Database disease ontology annotations
Evidence codes: ISO sequence orthology; ISS sequence or structural similarity

Genes annotated directly (2):
- Casq2 (calsequestrin 2): ISO from OMIM; ISO from ClinVar PMID:12386154; ISS from MouseDO
- Ryr2 (ryanodine receptor 2): ISO from ClinVar

Disease: catecholaminergic polymorphic ventricular tachycardia 2
A catecholaminergic polymorphic ventricular tachycardia that is characterized by autosomal recessive inheritance and has material basis in homozygous or compound heterozygous mutation in the CASQ2 gene on chromosome 1p13.
Identifier: DOID:0060676
Synonyms: CPVT2; CVPT2; ventricular tachycardia, stress-induced polymorphic 2; VTSIP2
Parent terms: is a catecholaminergic polymorphic ventricular tachycardia
